Organism: Homo sapiens
Source: ChEA3 tissue library, ovary
Content: genes co-expressed with the factor in samples of this tissue

Co-expressed genes (300):
CANX, CDK2AP1, SLC25A36, MTPN, TMED2, NAA50, SCYL2, NUP205, ZNF146, LRPPRC, ZMYM4, NCKAP1, MEX3C, ZNF24, ZBTB33, MOB1B, CGGBP1, SPPL3, WASL, ZFP62, ZKSCAN8, FAM20B, CAPRIN1, GTF2A1, XPO1,
H3-3A, BTBD1, SP3, MTX3, RBM27, ARPP19, MLEC, ADNP, LRRC58, PURB, SF3B1, PPP4R3A, DDX6, MSL2, TOMM20, SERP1, ZNF770, STRN, TSPAN3, PPM1A, ANKIB1, RAB6A, AHCYL1, AFTPH, ZC3H11A,
MOB1A, RAB10, HNRNPLL, LMBR1, PDIA3, TASOR2, HDGF, PPP3R1, TOMM70, ADAR, ZNF322, PAIP1, PPP4R2, FAM8A1, FEM1B, KRIT1, RBBP4, USP1, PIK3CB, PRKCI, SPIN1, POLR2B, REST, ATP2B1, SLC30A6,
SELENOI, TMPO, SPAST, WDR26, UBE2H, SLC38A1, DESI2, CCNI, LRRC8D, KMT5B, UBE2D2, SLAIN2, ASXL2, RYK, RIMOC1, MAL2, RPRD1A, ELOCP21, IREB2, YWHAQ, UBE3A, RPL6, SIX4, FBXO28, PCBP2,
PGRMC1, PUM2, TMEM248, ATL2, IL13RA1, PI4K2B, SPG21, TM9SF3, ESRP1, CSNK2A1, GABPA, EFCAB14, AGFG1, RNF10, RYBP, RHOQ, HMGN1, GTF2IP4, ZBTB44, HNRNPR, DENND11, SEC61A1, CUL1, PDS5A, MSH2,
PCMTD2, SLC30A9, VEZF1, TRUB1, DDI2, CREB1, VKORC1L1, LMAN1, RP11-496H1.1, ZNF680, ZNF33A, XPOT, ZNF107, ACTR2, RAD21, MACROH2A1, TMEM260, RAB22A, GTF2I, GOLPH3, INTS14, YTHDF2, CHD4, CMTM6, PPP1CC,
CAND1, PYURF, HACD2, DYRK2, ZBTB1, STT3B, ATRN, PDIK1L, ALG10B, RHEB, AZIN1, CNOT6, ZNF148, SLC30A5, KDM3B, RMP64, IRF2BP2, CREG1, UBE2K, ATXN7L3B, SRP9, DHX15, GRSF1, DCTN4, TIA1,
SIKE1, AFF4, UBXN7, KHDRBS1, SLC35A5, ARL5B, CERS6, EPCAM, ZFYVE9, PIK3R4, HOOK1, TMEM123, GOLM2, PREPL, FKTN, BTG3, API5, SLC25A46, SEPTIN2, ZNF879, PAWR, MRPL19, TRMT1L, NUP133, XRCC5,
NUCKS1, PPP2R5A, ATP2C1, PPA1, HLTF, ZNF800, FHIP2A, ZNF644, TMOD3, DUT, FBXO11, ANKRD18EP, CASD1, RANBP9, FBXL3, OR2C3, NUDT21, ICE1, SUDS3, TMED10, RP1-290F12.3, ZDHHC5, LTAP1, RPS6KA3, CCNT1,
RPL39, PSME4, EIF2AK2, SORT1, NACA, RPL37, PRDX6, EIF4G2, POLR2M, AGL, EXOC4, AC009237.11, NDC1, MKLN1, RLIM, ZNF518A, RNF103, GSK3B, PAK2, CTNND1, SOX17, C5orf24, DENR, PARP1, CUL5,
YWHAZ, UBTD2, WDR82, TFAM, G2E3, COPB2, FAM199X, RPS4X, AFG3L2, EFR3A, RPL30, G3BP1, SPTLC2, HIPK3, EIF4B, AP001052.1, FAM149B1, B3GNT2, LARP4, ADSS2, DHX40, RP11-478C6.6, CFAP97, AC024937.6, MFN1,
EIF1AX, ZBTB41, FAR1, FYTTD1, EPC2, FOXN2, CTNNB1, FBXO34, IQGAP1, IL17D, RAB2A, MAN1A2, ADD3, STAG2, RP11-488L18.6, TBL1XR1, BRI3BP, SLC38A2, ZMYM2, XXBAC-BPG248L24.10, COP1, KIAA0232, OPA1, KLF3, GRPEL2

Transcription factor: ZNF664 (zinc finger protein 664)
